amnestic disorder
Rattus norvegicus, Rat Genome Database disease ontology annotations

A cognitive disorder where the memory is disturbed or lost and involves the loss of memories previously established, loss of the ability to create new memories, or loss of the ability to learn new information.

Identifier: DOID:10914
Synonyms: amnesia; amnesia memory loss; amnesias; Amnestic State; amnestic syndrome; Global Amnesia
Parent terms: is a cognitive disorder; is a Memory Disorders
Child terms with annotated genes: retrograde amnesia (2); Alcohol Amnestic Disorder (2)
Evidence codes: IDA direct assay; IEP expression pattern; IMP mutant phenotype; ISO sequence orthology

Genes annotated directly (26):
- Ppargc1a (PPARG coactivator 1 alpha): IEP PMID:32198124
- Tac1 (tachykinin, precursor 1): ISO from CTD PMID:20600432
- Prep (prolyl endopeptidase): ISO from CTD PMID:8691432
- Il2 (interleukin 2): ISO from CTD PMID:8241462
- Csf2 (colony stimulating factor 2): ISO from CTD PMID:8877002
- Drd3 (dopamine receptor D3): IMP PMID:15619116
- Gja1 (gap junction protein, alpha 1): IMP PMID:22665389
- Hrh3 (histamine receptor H3): IDA PMID:17276409; ISO from CTD PMID:11125734
- Grp (gastrin releasing peptide): ISO from CTD PMID:11564462
- Gnai3 (G protein subunit alpha i3): ISO from CTD PMID:11350863
- Gnai1 (G protein subunit alpha i1): ISO from CTD PMID:11350863
- Il1a (interleukin 1 alpha): ISO from CTD PMID:8003924
- Arc (activity-regulated cytoskeleton-associated protein): treatment, ISO PMID:24012642
- Sigmar1 (sigma non-opioid intracellular receptor 1): ISO from CTD PMID:12028363
- Creb1 (cAMP responsive element binding protein 1): IDA PMID:31400468 | treatment, ISO PMID:28716085
- Ngf (nerve growth factor): ISO from CTD PMID:16405025
- Pomc (proopiomelanocortin): ISO from CTD PMID:2841920
- Trh (thyrotropin releasing hormone): ISO from CTD PMID:7562510
- Cartpt (CART prepropeptide): treatment, IEP PMID:32198124
- Bche (butyrylcholinesterase): IMP PMID:21771623
- Htr7 (5-hydroxytryptamine receptor 7): IMP PMID:18570192
- Avp (arginine vasopressin): ISO from CTD PMID:7562510
- Bdnf (brain-derived neurotrophic factor): IEP PMID:31400468 | treatment, ISO PMID:25061594; ISO PMID:28716085
- Il6 (interleukin 6): ISO from CTD PMID:9189931
- App (amyloid beta precursor protein): ISO from CTD PMID:12642396
- Pdyn (prodynorphin): ISO from CTD PMID:7768285

Further genes annotated to more specific terms (1):
Ptgs2
